schizophrenia 19
Danio rerio, Alliance of Genome Resources disease annotations

A schizophrenia that has material basis in heterozygous mutation in the RBM12 gene on chromosome 20q11.

Identifier: DOID:0080281
Synonyms: RBM12-RELATED CONDITION; schizophrenia 19 with or without an affective disorder; SCZD19
Parent terms: is a schizophrenia
Evidence codes: IEA electronic annotation

Associated genes (1):
- rbm12 (RNA binding motif protein 12): implicated via orthology, IEA based on RBM12 (Hsa)
